C7orf41
Homo sapiens, miEAA, NPInter mature

microRNAs (165):
hsa-miR-100-3p, hsa-miR-1178-3p, hsa-miR-1179, hsa-miR-1207-3p, hsa-miR-1208, hsa-miR-1243, hsa-miR-125a-3p, hsa-miR-1264, hsa-miR-1267, hsa-miR-1271-5p, hsa-miR-1272, hsa-miR-128-3p, hsa-miR-129-2-3p, hsa-miR-1290, hsa-miR-1302, hsa-miR-1305, hsa-miR-130a-3p, hsa-miR-130b-3p, hsa-miR-1323, hsa-miR-134-5p, hsa-miR-136-3p, hsa-miR-143-3p, hsa-miR-145-3p, hsa-miR-149-3p, hsa-miR-155-3p,
hsa-miR-15a-3p, hsa-miR-15b-3p, hsa-miR-16-2-3p, hsa-miR-181a-3p, hsa-miR-181b-5p, hsa-miR-181c-3p, hsa-miR-181d-5p, hsa-miR-182-3p, hsa-miR-188-3p, hsa-miR-18a-3p, hsa-miR-195-3p, hsa-miR-1972, hsa-miR-19a-3p, hsa-miR-19b-1-5p, hsa-miR-19b-2-5p, hsa-miR-204-5p, hsa-miR-205-3p, hsa-miR-2052, hsa-miR-2053, hsa-miR-2054, hsa-miR-20a-3p, hsa-miR-211-5p, hsa-miR-2113, hsa-miR-2115-3p, hsa-miR-2116-3p,
hsa-miR-212-3p, hsa-miR-216a-3p, hsa-miR-217-5p, hsa-miR-218-1-3p, hsa-miR-223-3p, hsa-miR-2355-5p, hsa-miR-26a-1-3p, hsa-miR-26a-2-3p, hsa-miR-27a-3p, hsa-miR-27b-3p, hsa-miR-28-3p, hsa-miR-2861, hsa-miR-297, hsa-miR-298, hsa-miR-299-3p, hsa-miR-29a-3p, hsa-miR-29b-2-5p, hsa-miR-29c-3p, hsa-miR-3065-3p, hsa-miR-3074-3p, hsa-miR-30a-3p, hsa-miR-30d-3p, hsa-miR-30e-3p, hsa-miR-3118, hsa-miR-3130-3p,
hsa-miR-3146, hsa-miR-3151-5p, hsa-miR-3154, hsa-miR-3161, hsa-miR-3163, hsa-miR-3174, hsa-miR-3183, hsa-miR-3185, hsa-miR-3193, hsa-miR-32-3p, hsa-miR-323b-3p, hsa-miR-328-3p, hsa-miR-338-3p, hsa-miR-33a-3p, hsa-miR-342-3p, hsa-miR-346, hsa-miR-34a-3p, hsa-miR-34c-3p, hsa-miR-361-3p, hsa-miR-3681-3p, hsa-miR-369-3p, hsa-miR-376a-5p, hsa-miR-410-3p, hsa-miR-425-3p, hsa-miR-4262,
hsa-miR-4265, hsa-miR-4268, hsa-miR-4269, hsa-miR-4272, hsa-miR-4282, hsa-miR-4287, hsa-miR-4289, hsa-miR-4296, hsa-miR-4297, hsa-miR-4322, hsa-miR-4323, hsa-miR-4325, hsa-miR-4328, hsa-miR-433-3p, hsa-miR-449b-3p, hsa-miR-452-3p, hsa-miR-466, hsa-miR-485-3p, hsa-miR-488-3p, hsa-miR-490-3p, hsa-miR-493-3p, hsa-miR-494-3p, hsa-miR-497-3p, hsa-miR-501-3p, hsa-miR-505-3p,
hsa-miR-507, hsa-miR-513a-3p, hsa-miR-539-5p, hsa-miR-541-3p, hsa-miR-548a-3p, hsa-miR-548d-3p, hsa-miR-548e-3p, hsa-miR-548f-3p, hsa-miR-548k, hsa-miR-548o-3p, hsa-miR-557, hsa-miR-567, hsa-miR-568, hsa-miR-569, hsa-miR-570-3p, hsa-miR-574-3p, hsa-miR-577, hsa-miR-585-3p, hsa-miR-589-3p, hsa-miR-590-3p, hsa-miR-603, hsa-miR-608, hsa-miR-635, hsa-miR-637, hsa-miR-643,
hsa-miR-650, hsa-miR-655-3p, hsa-miR-661, hsa-miR-671-3p, hsa-miR-708-3p, hsa-miR-761, hsa-miR-767-3p, hsa-miR-876-3p, hsa-miR-877-3p, hsa-miR-885-3p, hsa-miR-889-3p, hsa-miR-940, hsa-miR-944, hsa-miR-95-3p, hsa-miR-96-3p
